Organism: Rattus norvegicus
Source: Gene Ontology annotations
Aspect: molecular function
Evidence codes: IBA biological aspect of ancestor; IEA electronic annotation; ISO sequence orthology

Genes annotated directly (4):
- Fpr1: enables, IBA; IEA; ISO
- Fpr2: enables, IBA; ISO
- Fpr2l1: enables, IBA; IEA
- Fpr2l3: enables, IBA

GO term: N-formyl peptide receptor activity
Combining with an N-formyl peptide to initiate a change in cell activity.
Identifier: GO:0004982
Synonyms: Fmet-leu-phe receptor
Parent terms: is a G protein-coupled peptide receptor activity
